metal ion sequestering activity
Arabidopsis thaliana, Gene Ontology annotations

Binding to a metal ion to prevent it from interacting with other partners or to inhibit its localization to the area of the cell or complex where it is active.

Identifier: GO:0140487
Parent terms: is a molecular sequestering activity
Child terms with annotated genes: zinc ion sequestering activity (2)
Aspect: molecular function
Evidence codes: IBA biological aspect of ancestor; IMP mutant phenotype; ISS sequence or structural similarity

Genes annotated directly (2):
- VHA-A2 (vacuolar proton ATPase A2): enables, IMP PMID:20133698
- CDT1 (cadmium tolerance 1): enables, ISS; IBA

Further genes annotated to more specific terms (2):
- VHA-A3 (vacuolar proton ATPase A3)
- ZAT (zinc transporter)
